Organism: Homo sapiens
Source: Harmonizome dataset HMDB Metabolites of Enzymes
Set type: metabolite
Association: protein-metabolite associations by manual literature curation
Measurement: association by literature curation

Genes (34):
CETP, CPT1A, LIPF, MOGAT3, PLB1, CPT1B, PNLIPRP1, DGAT2, PNPLA4, LIPC, MOGAT1, CPT2, CD36, DGAT1, PNLIPRP2, CEL, APOB, APOC3, LIPE, LIPA, P4HB, LPL, PNLIP, MOGAT2, LIPG,
MTTP, CES1, MGLL, SLC27A1, PNPLA3, APOA1, APOE, APOA5, APOA4

Gene list: TG(20:2n6/20:3(5Z,8Z,11Z)/20:5(5Z,8Z,11Z,14Z,17Z))
Link: http://www.hmdb.ca/metabolites/HMDB53429
